mitotic spindle assembly
Homo sapiens, Harmonizome dataset GO Biological Process Annotations 2023

Link: http://amigo.geneontology.org/amigo/term/GO_0090307
Set type: biological process
Association: gene-biological process associations from curated gene annotations
Measurement: association by literature curation

Genes (45):
AAAS, ABRAXAS1, ABRAXAS2, ARHGEF10, AURKB, AURKC, BCCIP, BIRC5, CCDC61, CDCA8, CEP192, CHEK2, CLASP1, CLASP2, FLNA, GOLGA2, INCENP, KIF11, KIF23, KIF2A, KIF3B, KIF4A, KIF4B, KIFC1, KIFC2,
KPNB1, LSM14A, MAP10, MAP9, MISP, MZT1, OFD1, PIBF1, PRC1, RAB11A, RACGAP1, RHOA, SMC1A, SMC3, SPICE1, STAG1, STAG2, TPX2, WRAP73, ZNF207
